PMC10204300-12967 2023 4173 MOESM1 ESM.xlsx-m6A Regulator Regulated genes-METTL5 Down Genes
Homo sapiens, Enrichr library Rummagene signatures

Study: PMC10204300
Set type: gene sets mined from supplementary tables of open-access papers
Resource: https://rummagene.com/

Labelled down (13):
- SPEF1 (sperm flagellar and cilia associated 1)
- LRRC56 (leucine rich repeat containing 56)
- TSPAN11 (tetraspanin 11)
- PDGFA (platelet derived growth factor subunit A)
- KIRREL3 (kirre like nephrin family adhesion molecule 3)
- ROBO3 (roundabout guidance receptor 3)
- ANKRD24 (ankyrin repeat domain 24)
- CHD5 (chromodomain helicase DNA binding protein 5)
- MYO15B (myosin XVB)
- KNDC1 (kinase non-catalytic C-lobe domain containing 1)
- IGF2 (insulin like growth factor 2)
- CELF5 (CUGBP Elav-like family member 5)
- CDHR5 (cadherin related family member 5)
